Organism: Mus musculus
Source: miEAA, NPInter mature

microRNAs (3):
mmu-miR-149-5p, mmu-miR-154-5p, mmu-miR-760-3p

microRNA set: AC167362.1
